# myotonia congenita, autosomal recessive

Organism: Homo sapiens
Source: GenCC gene-disease validity submissions

Genes (1):
- CLCN1 (chloride voltage-gated channel 1): strong (autosomal recessive, Genomics England PanelApp); strong (autosomal recessive, Labcorp Genetics (formerly Invitae)) PMID:17932099 PMID:18337100

Identifier: MONDO:0009715
